actin filament bundle
Homo sapiens, miEAA, miRPathDB GO Cellular component mature

microRNAs (6):
hsa-miR-133a-3p, hsa-miR-221-3p, hsa-miR-1-3p, hsa-miR-133a-5p, hsa-miR-5581-3p, hsa-miR-133b
